Therapeutic Target Database, clinical trial target

Drugs by highest clinical status
Phase 1/2: WP-1066 (inhibitor)
Phase 1: CKD-712 (inhibitor)
Patented: Imidazo[4,5-c]pyridine derivative 1 (inhibitor); Aminotriazolopyridine derivative 1 (inhibitor); Imidazo[4,5-c]pyridine derivative 2 (inhibitor); PMID27774824-Compound-Figure11Example1up (inhibitor)


Target: JAK-STAT signaling pathway (JAK-STAT pathway)
